Organism: Homo sapiens
Source: miEAA, miRWalk GO mature

microRNAs (16):
hsa-miR-19b-3p hsa-miR-215-5p hsa-miR-124-3p hsa-miR-130b-3p hsa-miR-22-3p hsa-miR-361-5p hsa-miR-192-5p hsa-miR-328-3p hsa-miR-32-5p hsa-miR-590-3p hsa-miR-1-3p hsa-miR-92a-3p hsa-miR-421 hsa-miR-16-5p hsa-miR-18a-5p hsa-miR-155-5p

microRNA set: GO0046689 response to mercury ion
